Organism: Homo sapiens
Source: DSigDB
Evidence: text mining of abstracts

Genes named with it (4):
- HTR4 (5-hydroxytryptamine receptor 4): PMID 20071609, 20177374, 22394392, 24513135, 23913301, 23688680
- PPT1 (palmitoyl-protein thioesterase 1): PMID 22563257, 21165326, 21547684, 22802700, 23515934, 21126546
- CD52 (CD52 molecule): PMID 22403346, 21712224, 20087578, 22128258, 22394392, 20939846
- P2RY2 (purinergic receptor P2Y2): PMID 23392697, 21309590, 21528403, 20633621, 19900961, 22525823

Compound: Methysergide maleate
